cellular response to arachidonate
Mus musculus, Gene Ontology annotations

Any process that results in a change in state or activity of a cell (in terms of movement, secretion, enzyme production, gene expression, etc.) as a result of an arachidonic acid stimulus.

Identifier: GO:1904551
Synonyms: cellular response to arachidonic acid
Parent terms: is a cellular response to fatty acid; is a response to arachidonate
Aspect: biological process
Evidence codes: IEA electronic annotation; ISO sequence orthology; ISS sequence or structural similarity

Genes annotated directly (3):
- Kcnk4 (potassium channel, subfamily K, member 4): involved in, ISS; ISO
- Kcnk10 (potassium channel, subfamily K, member 10): involved in, ISS; IEA; ISO
- Kcnk2 (potassium channel, subfamily K, member 2): involved in, ISS; ISO
